Organism: Homo sapiens
Source: ChEA3 tissue library, circulatory
Content: genes co-expressed with the factor in samples of this tissue

Co-expressed genes (300):
CDC42P3, CYP4F62P, ZNF962P, CBX1P1, RP11-255B23.1, CTD-2515H24.1, AL590762.6, SLC25A51P3, CDC42P4, SUMO1P2, RPL31P58, BUB1B-PAK6, SETP16, RP11-40G16.1, ARL6IP1P1, USP12PX, SCGB2A2, PAK5, RP11-613F7.1, CRB2, CTD-2060C23.1, CTD-2325K12.1, ZNF726, RAB6D, NPM1P11,
RPL21P121, SETP9, RP11-428P16.3, MTND6P3, AC136616.1, VAX1, KHDRBS2, BMS1P9, NUTF2P2, RP11-244N20.7, RP11-8J23.1, FSCN1P1, CTC-512J14.7, AC009065.1, GPX1P2, RPL7P20, RLIMP2, RPSAP26, OSTCP1, PAICSP1, CLEC4C, GPR61, PP2D1, SEC14L3, BMS1P13,
RBMY2FP, RP11-290L1.4, ACTBP11, RP11-244J10.1, ACTBP9, FOXI2, AC018463.4, RP11-849F2.10, SETP4, RP11-43P5.1, APOF, RP11-324H7.1, AC016582.2, AL356289.1, RP11-292B8.2, AGBL2, TMEM150B, PPP1R27, RAB39A, CTD-3105H18.14, DPPA2, BMS1P11, RP5-961K14.2, CTD-2290C23.2, RPL21P127,
KNG1, GLRA1, AC004692.5, ACTBP7, ACTG1P21, RPS11P6, FAM9B, ACTBP8, HNRNPKP3, GCNT7, SLC10A1, TERB2, C20orf144, AC083899.1, RP11-730G20.2, CDC27P1, AC002310.17, MTND4P30, RP11-12M9.4, TCAM1P, RP11-15H20.8, CPHL1P, TM4SF20, ARL5C, RP11-428G5.7,
C19orf67, CCNI2, RP11-350G24.2, ZNF90P3, NBEAP1, FAM110B, CDK7P1, ADARB2, OR1AB1P, THAP10, RP11-680E19.1, AC069542.1, LRTM3, RP11-365F18.3, SIGLEC14, AC069282.6, USP29, NCR1, PCSK2, EIF5AL1, ESRRB, PRLHR, MTCO1P53, AGBL3, RUNDC3B,
RAG1, AC138517.6, TAFA2, RPS12P26, RP11-889L3.1, FERP1, LANCL3, CTD-2192J16.17, ACTBP2, OR7E162P, FAR2P1, GSTZ1, RP11-451G4.2, LRRD1, IL12B, ASXL3, BOLA2P2, CTD-2583A14.10, MTND1P10, GOLGA6L6, RP11-266I3.1, FGD5P1, TUNAR, KCNIP4, GALNT9,
DLK2, RP1-190J20.2, POTEI, OTUD6A, RNF222, TTC39C, PPM1N, SHC1P2, NPAP1P2, STX1B, CHST9, COA6, AC025335.1, CEPT1, RAP2B, RP11-462B18.1, LRTM1, DCAKD, HSPB9, ADH6, SMPDL3B, MTFMT, AJAP1, TTLL2, GAL,
HMGA1P1, RP11-24B13.2, SLC24A2, ZNF285, RPS3AP46, ANKRD36BP1, GLB1L2, RPS13P2, TNFRSF13C, WDR36, NANOGP1, PRSS8, GRIN2A, RP11-354K4.1, TUBAP2, ITPRIPL1, FAM124A, IQCK, HNF4A, NKX3-1, SWSAP1, PNPO, HOATZ, PDGFA, RP11-1223D19.2,
AC006509.7, PPP2R2C, CYP8B1, ERICH3, CTD-2369P2.12, ARF6, DCD, PHF7, CTC-543D15.1, ZNF333, CDH17, RGS16, RP11-358L22.2, FFAR4, AQP6, BICDL2, SLC60A2P1, MSANTD1, PEX11A, ZNF99, METTL21EP, LRRC19, CFAP107, CAPN12, ARID3A,
GBP1P1, MEI4, UBTFL9, ABC13-47656900H15.1, GAL3ST4, RPL7P32, HERPUD2, RP11-209M4.1, CTB-134H23.3, RP1-34L19.1, LGSN, BTN3A2, RHOXF2, ZDHHC8BP, NOG, TBXA2R, GP2, LGI1, IGHVII-20-3, CNOT9, KLHL35, PIM2, CNDP1, LYPD5, AC008132.13,
UNGP1, NHSL1, TMEM69, PRORSD1P, BCL11A, NUFIP1P1, TFR2, PRRT2, DDX52, MAX, SMPD3, HOMEZ, SULT1A1, RPS6KA6, PGCKA1, PGBD5, SLC35F1, MLLT3, RPL23AP87, CEACAM22P, APOOL, LRRC7, RP13-93L13.2, MYLK4, TRA2A,
DNAJB7, B3GNT7, SHISA2, SLC25A48, MOCS3, CELF5, ODAPH, EEF1A1P31, CTD-2369P2.10, DMRTA1, CCDC158, C8orf44, MAGIX, FKBP1C, PLD5, MIXL1, RP11-872D17.8, GPX1P1, ANKS1B, RAD17P2, GABBR2, CCT6B, SIX3, LYSMD1, GPR37L1

Transcription factor: ZFP2 (ZFP2 zinc finger protein)
